Organism: Xenopus laevis
Source: Gene Ontology annotations
Aspect: biological process
Evidence codes: IEA electronic annotation; ISS sequence or structural similarity

Genes annotated directly (3):
- rbm5.L (RNA binding motif protein 5 L homeolog): acts upstream of or within, ISS
- rbm5.S (RNA binding motif protein 5 S homeolog): acts upstream of or within, ISS
- sf3b1.S (splicing factor 3b subunit 1 S homeolog): acts upstream of or within, IEA; ISS

Genes annotated directly: acts upstream of or within, IEA (6):
- gemin6.S (gem nuclear organelle associated protein 6 S homeolog)
- gemin2.S (gem nuclear organelle associated protein 2 S homeolog)
- usp39.L (ubiquitin specific peptidase 39 L homeolog)
- sf3b1.L (splicing factor 3b subunit 1 L homeolog)
- gemin6.L (gem nuclear organelle associated protein 6 L homeolog)
- usp39.S (ubiquitin specific peptidase 39 S homeolog)

Further genes annotated to more specific terms (9):
- luc7l.L (LUC7-like L homeolog)
- khdc4.L (KH domain containing 4, pre-mRNA splicing factor L homeolog)
- luc7l3.S (LUC7-like 3 pre-mRNA splicing factor S homeolog)
- luc7l2.S (LUC7-like 2 pre-mRNA splicing factor S homeolog)
- snrpc.S (small nuclear ribonucleoprotein polypeptide C S homeolog)
- ddx42.L (DEAD-box helicase 42 L homeolog)
- luc7l.S (LUC7-like S homeolog)
- luc7l3.L (LUC7-like 3 pre-mRNA splicing factor L homeolog)
- srsf10.S (serine/arginine-rich splicing factor 10 S homeolog)

GO term: spliceosomal complex assembly
The aggregation, arrangement and bonding together of a spliceosomal complex, a ribonucleoprotein apparatus that catalyzes nuclear mRNA splicing via transesterification reactions.
Identifier: GO:0000245
Parent terms: is a protein-RNA complex assembly; part of mRNA splicing, via spliceosome
Child terms with annotated genes: mRNA splice site recognition (8); U2-type prespliceosome assembly (1)
